ATR-X syndrome
Homo sapiens, Enrichr library Rare Diseases AutoRIF ARCHS4 Predictions

Set type: genes associated with a disease
Resource: https://amp.pharm.mssm.edu/geneshot/

Genes (200):
CPSF1, SLC4A2, MLEC, TRRAP, RPTOR, EIF3B, WNK1, PRKDC, SFPQ, EP300, HUWE1, TRAPPC10, MTA1, TOPBP1, HEATR1, SERBP1, DIDO1, SSRP1, KDM3B, POLD1, UBAP2L, PKD1P1, SEPTIN9, NUP205, SMG1,
NONO, FUBP3, URB1, ILF3, POM121, MYBBP1A, XPO1, AP3D1, ABL1, TICRR, RAD23B, MYH9, GTF3C1, IQGAP3, NUP188, NUMA1, ERF, GANAB, CNOT1, GCN1, NUP153, RP11-958N24.1, MKI67, CKAP5, HNRNPA3,
FUS, HTT, PRRC2B, ARHGAP35, TRIM28, POLR1A, CHD4, DHX37, TCF3, INTS1, NPLOC4, SCRIB, CAD, ASCC3, TEAD1, HNRNPL, ANAPC1, NSD1, PIEZO1, PRPF8, SETD1A, YBX1, NCAPG2, TPX2, CNOT3,
SMARCD1, INPPL1, KIFC1, MAZ, ZBTB12, WWC2, HNRNPAB, LMNB2, SCAF1, EIF3C, FOXM1, MYBL2, PTBP1, TMPO, ARHGAP11A, LMNB1, UPF1, FLNA, SLC7A1, DDX42, KDM5C, LAMC1, BLTP2, MDC1, NCAPD3,
SMC1A, HNRNPU, BAZ1B, RBM12, DAG1, UBP1, KPNB1, SMG5, NSD2, LONP1, HDGF, USP24, RNF40, SNRNP200, UBTF, TAOK2, CDC42BPB, TCF20, ACIN1, SMC4, RCC2, LARP1, KHSRP, HIRA, EIF4G1,
GSPT1, CLUH, PCNX3, PRR12, ZC3H7B, U2AF2, LRRC59, CARM1, PLCG1, PIP5K1A, SRRM2, CHERP, HCFC1, FBXL19, MTOR, BAG6, SYMPK, SPINDOC, NACC1, TFDP1, NOMO1, MCM4, TAF15, DYNC1H1, CCAR2,
WDR5, POLE, MOGS, POLR2A, UBR4, MCM3AP, UBFD1, E2F1, IPO7, SENP3, GATAD2A, TASOR2, VARS1, HNRNPUL1, TRIP12, EIF3A, SRCAP, NCOR2, HDLBP, STRN4, EP400, ANKRD52, SLC39A14, PHRF1, PRRC2A,
EEF2, SEC16A, NCAPD2, MDN1, SUPT6H, GTF2I, SF3B3, ACLY, NOP9, FKBP10, ATXN2L, SMPD4, CPSF7, RAVER1, DAZAP1, IPO5, SRRT, MCM2, ASXL1, PTPN11, UBE3C, USP7, INCENP, UGGT1, UBR5
